Organism: Homo sapiens
Source: Enrichr library Jensen DISEASES
Set type: genes associated with a disease
Resource: http://diseases.jensenlab.org/

Genes (10):
APOL6 CD40LG ERF GLIPR2 GPR161 MT-CO1 PRSS57 SH2D3A SH2D3C SNORD78

Gene set: Chikungunya
